King Denborough syndrome
Rattus norvegicus, Alliance of Genome Resources disease annotations

A myopathy that is characterized by distinctive facies, ptosis, downslanted palpebral fissures, widely spaced eyes, epicanthal folds, low-set ears, malar hypoplasia, micrognathia, high-arched palate, clinodactyly, single palmar crease, pectus excavatum, winging of the scapulae, lumbar lordosis, and mild thoracic scoliosis. Pathogenic variants in RYR1 have been found in some individuals with King-Denborough syndrome.

Identifier: DOID:0080990
Synonyms: Anesthetic-induced malignant hyperpyrexia in children; King syndrome
Parent terms: is a autosomal dominant disease; is a syndrome; is a myopathy; is a malignant hyperthermia
Evidence codes: IEA electronic annotation

Associated genes (1):
- Ryr1 (ryanodine receptor 1): implicated via orthology, IEA based on RYR1 (Hsa)
